Gene group: Hexosyltransferases (HEXT)
Species: Drosophila melanogaster
Database: FlyBase gene groups
Identifier: FBgg0001288
Parent terms: subgroup of Glycosyltransferases (GT)
Child terms with annotated genes: N-acetylglucosaminyltransferases (GLCNACT) (16); Glucuronosyltransferases (GLCAT) (11); Galactosyltransferases (GALT) (27); Glucosyltransferases (GLCT) (15); Fucosyltransferases (FUCT) (4); Oligosaccharyltransferases (OLIT) (2); Mannosyltransferases (MANT) (20); Unclassified hexosyltransferases (HEXT-U) (5); N-acetylgalactosaminyltransferases (GALNACT) (19)

N-acetylglucosaminyltransferases (GLCNACT) (16):
- Alg13 (Alg13 UDP-N-acetylglucosaminyltransferase subunit)
- botv (brother of tout-velu)
- brn (brainiac)
- Chs2 (Chitin synthase 2)
- Eogt (EGF-domain O-GlcNAc transferase)
- fng (fringe)
- kkv (krotzkopf verkehrt)
- Mgat1 (Mannosyl (alpha-1,3-)-glycoprotein beta-1,2-N-acetylglucosaminyltransferase)
- Mgat2 (Mannosyl (alpha-1,6-)-glycoprotein beta-1,2-N-acetylglucosaminyltransferase)
- Mgat3 (beta-1,4-mannosyl-glycoprotein 4-beta-N-acetylglucosaminyltransferase)
- Mgat4a (alpha-1,3-mannosyl-glycoprotein 4-beta-N-acetylglucosaminyltransferase a)
- Mgat4b (alpha-1,3-mannosyl-glycoprotein 4-beta-N-acetylglucosaminyltransferase b)
- PIG-A (Phosphatidylinositol glycan anchor biosynthesis class A)
- sotv (sister of tout-velu)
- sxc (super sex combs)
- ttv (tout-velu)

Glucuronosyltransferases (GLCAT) (11):
- CG11149 (uncharacterized protein)
- CG15483 (uncharacterized protein)
- CG3253 (uncharacterized protein)
- CG9171 (uncharacterized protein)
- Chpf (Chondroitin polymerizing factor)
- Chsy (Chondroitin sulfate synthase)
- GlcAT-I (Glucuronyltransferase I)
- GlcAT-P (Glucuronyltransferase P)
- GlcAT-S (Glucuronyltransferase S)
- sotv (sister of tout-velu)
- ttv (tout-velu)

Galactosyltransferases (GALT) (27):
- beta3GalTII (beta-1,3-Galactosyltransferase II)
- beta4GalT7 (beta-4-galactosyltransferase 7)
- C1GalTA (Core 1 Galactosyltransferase A)
- CG11357 (uncharacterized protein)
- CG11384 (uncharacterized protein)
- CG12715 (uncharacterized protein)
- CG12910 (uncharacterized protein)
- CG18558 (uncharacterized protein)
- CG2975 (uncharacterized protein)
- CG2983 (uncharacterized protein)
- CG30036 (uncharacterized protein)
- CG30037 (uncharacterized protein)
- CG3038 (uncharacterized protein)
- CG3119 (uncharacterized protein)
- CG31915 (uncharacterized protein)
- CG34056 (uncharacterized protein)
- CG34057 (uncharacterized protein)
- CG34451 (uncharacterized protein)
- CG34452 (uncharacterized protein)
- CG3655 (uncharacterized protein)
- CG8668 (uncharacterized protein)
- CG8673 (uncharacterized protein)
- CG8708 (uncharacterized protein)
- CG9395 (uncharacterized protein)
- GalT1 (beta1,3-galactosyltransferase 1)
- Plod (procollagen lysyl hydroxylase)
- tgy (twiggy)

Glucosyltransferases (GLCT) (15):
- wol (wollknaeuel)
- Uggt (UDP-glucose-glycoprotein glucosyltransferase)
- Tps1 (Trehalose-6-phosphate synthase 1)
- GlcT (Glucosylceramide synthase)
- gny (garnysstan)
- rumi (rumi)
- Gba1a (Glucocerebrosidase 1a)
- Alg10 (ALG10 alpha-1,2-glucosyltransferase)
- Gba1b (Glucocerebrosidase 1b)
- Gyg (Glycogenin)
- CG33090 (uncharacterized protein)
- CG31139 (uncharacterized protein)
- Glys (Glycogen synthase)
- xit (xiantuan)
- Plod (procollagen lysyl hydroxylase)

Fucosyltransferases (FUCT) (4):
FucT6, FucTA, O-fut1, O-fut2

Oligosaccharyltransferases (OLIT) (2):
Stt3A, Stt3B

Mannosyltransferases (MANT) (20):
PIG-B, Tmtc1, tw, Alg12, Alg1, Alg3, Tmtc4, Dpm1, CG15914, rt, Tmtc3, PIG-Z, PIG-V, egh, CG6659, PIG-M, Alg9, Tmtc2, Alg11, Alg2

Unclassified hexosyltransferases (HEXT-U) (5):
- AGBE (1,4-Alpha-Glucan Branching Enzyme)
- Amyrel (Amylase related)
- CG9109 (uncharacterized protein)
- CG9485 (uncharacterized protein)
- Glyp (Glycogen phosphorylase)

N-acetylgalactosaminyltransferases (GALNACT) (19):
- Pgant7 (Polypeptide N-Acetylgalactosaminyltransferase 7)
- Pgant35A (Polypeptide N-acetylgalactosaminyltransferase 35A)
- Pgant2 (Polypeptide N-Acetylgalactosaminyltransferase 2)
- Csgalnact (Chondroitin sulfate N-acetylgalactosaminyltransferase)
- Pgant1 (Polypeptide N-Acetylgalactosaminyltransferase 1)
- Pgant4 (Polypeptide N-Acetylgalactosaminyltransferase 4)
- alpha4GT2 (alpha1,4-galactosyltransferase 2)
- Pgant8 (Polypeptide N-Acetylgalactosaminyltransferase 8)
- CG10000 (uncharacterized protein)
- alpha4GT1 (alpha1,4-galactosyltransferase 1)
- CG31776 (uncharacterized protein)
- Chpf (Chondroitin polymerizing factor)
- beta4GalNAcTB (beta1,4-N-acetylgalactosaminyltransferase B)
- beta4GalNAcTA (beta1,4-N-acetylgalactosaminyltransferase A)
- Pgant3 (Polypeptide N-Acetylgalactosaminyltransferase 3)
- Pgant6 (Polypeptide N-Acetylgalactosaminyltransferase 6)
- Chsy (Chondroitin sulfate synthase)
- Pgant9 (Polypeptide N-Acetylgalactosaminyltransferase 9)
- Pgant5 (Polypeptide N-Acetylgalactosaminyltransferase 5)
